negative regulation of autophagosome assembly
Gallus gallus, Gene Ontology annotations

Any process that stops, prevents or reduces the frequency, rate or extent of autophagosome assembly.

Identifier: GO:1902902
Synonyms: down regulation of autophagic vacuole assembly; down regulation of autophagosome biosynthesis; down regulation of autophagosome formation; down-regulation of autophagic vacuole assembly; down-regulation of autophagosome biosynthesis; down-regulation of autophagosome formation
Parent terms: is a negative regulation of macroautophagy; is a negative regulation of organelle assembly; is a regulation of autophagosome assembly
Regulates: negatively regulates autophagosome assembly
Aspect: biological process
Evidence codes: IEA electronic annotation

Genes annotated directly: involved in, IEA (7):
- LRRK2 (leucine rich repeat kinase 2)
- PINK1 (PTEN induced putative kinase 1)
- SCFD1 (sec1 family domain containing 1)
- FEZ2 (fasciculation and elongation protein zeta 2)
- SMCR8 (Smith-Magenis syndrome chromosome region, candidate 8)
- SEC22B (SEC22 homolog B, vesicle trafficking protein)
- FEZ1 (fasciculation and elongation protein zeta 1)
